Organism: Canis lupus familiaris
Source: Gene Ontology annotations
Aspect: biological process
Evidence codes: IEA electronic annotation

Genes annotated directly (3):
- ACE (angiotensin I converting enzyme): involved in, IEA
- CPA4 (carboxypeptidase A4): involved in, IEA
- IDE (insulin degrading enzyme): involved in, IEA

Further genes annotated to more specific terms (3):
- SULT1E1 (sulfotransferase family 1E member 1)
- CYP19A1 (cytochrome P450 family 19 subfamily A member 1)
- DIO1 (iodothyronine deiodinase 1)

GO term: hormone catabolic process
The chemical reactions and pathways resulting in the breakdown of any hormone, naturally occurring substances secreted by specialized cells that affects the metabolism or behavior of other cells possessing functional receptors for the hormone.
Identifier: GO:0042447
Synonyms: hormone breakdown; hormone catabolism; hormone degradation
Parent terms: is a catabolic process; is a hormone metabolic process
Child terms with annotated genes: androgen catabolic process (1); estrogen catabolic process (1); thyroid hormone catabolic process (1)
